Organism: Mus musculus
Source: miEAA, miRPathDB GO Biological process mature

microRNAs (3):
- mmu-miR-1a-3p
- mmu-miR-206-3p
- mmu-miR-222-3p

microRNA set: regulation of muscle cell apoptotic process
